# HOXA6 (homeobox A6)

Organism: Homo sapiens
Source: ChEA3 tissue library, ovary
Content: genes co-expressed with the factor in samples of this tissue

Co-expressed genes (300):
SNCB, LSG1, DDX11L5, OR6L1P, RP11-747H12.3, DRAXINP1, RP1-315G1.1, GAD1, RP11-388G3.1, ATP1A2, RPL19P1, RP11-1100L3.4, IGHVII-53-1, RP11-379B18.1, PLA2G12AP2, AC007279.2, MTCYBP24, GHC-1077H7.2, RPL34P27, RP11-266I3.8, RP11-97F8.1, RBM22P7, ELOCP3, RBM22P6, SLC2A7,
MTND1P3, AC024082.3, ATP5MGP2, MTATP6P17, RPS3AP14, USP12PY, RP11-22C8.1, RP11-521C20.1, CTD-2501B8.5, RP11-443I9.1, RP11-478C6.1, OSBPL9P4, SLN, SRSF10P1, RPL7P25, OR8B9P, RPL7L1P12, RP11-115P21.1, OR2AG2, OR52A1, CCT7P1, CRYBA4, LLPAC-136A2.1, OR2S2, UBE2V1P9,
CTD-2290C23.1, IL27, AGGF1P8, ADH7, PSG10P, RP11-768G7.1, RPL7L1P11, MYF5, AC006987.6, SMARCE1P3, MTND4P21, CTC-458A3.1, RP11-819M15.1, RP11-164H5.1, RP11-701P16.3, RP11-14I17.1, HMGA1P2, RP11-159H20.3, RBMS2P1, UBE2F-SCLY, MTND2P5, C20orf173, FAM181B, SULT1C5P, AC003045.1,
REXO1L11P, PPP1R14BP5, SPACA5B, MBD2, PTGER4P3, RP11-323I15.2, KRT18P27, GOLGA2P1, PTGER4P2, CIR1P1, IP6K2, TRPV6, SERPINA2, FUT1, DPY19L2P4, DIP2C, RSPH6A, RP5-854E16.2, HNRNPA1P2, TBC1D28, DMRTC1, RPS7P11, NPHS1, KRTAP12-2, RPSAP33,
NEURL1B, NT5DC4, PJVK, KRTAP5-10, CDH10, NF1P4, TYR, STIP1P3, BECN2, CTD-2587H24.1, CCDC182, FKBP4P6, CDK5R2, RP11-1021N1.1, PQBP1, GLRA2, RP11-404O13.4, MYL7, AICDA, OSTCP2, MKRN9P, SPMIP5, RPL12P28, ATCAY, RP11-104H15.12,
SIRAL2, VDAC2P4, RPL7P3, MYOD1, SPACA7, RP11-472B18.1, DDX6P2, SLC7A15P, OR1J2, AC068135.1, PSMD10P2, KRT8P18, RP11-632K21.3, RPS3AP44, CHST8, SULT1E1, POU5F1P6, RP11-172C16.4, INSL6, VDAC1P8, RP11-449L13.2, RP11-561N12.5, RPL21P135, LHX3, RP1-309K20.6,
SLC32A1, CTD-3092A11.3, RP11-444E17.6, CTC-559E9.6, CAMKV, RP1-131F15.2, SIX2, MTND5P1, IP6K3, SBF1P1, RP11-362F19.2, AC006026.1, OR2B6, CCR6, AURKC, MBTPS2, ENPP7P2, CPSF1P1, RP11-335M9.1, RPA2P3, HSD3BP4, SLC9A3P3, TUBB8P9, NLRP2B, LLNLF-136C3.1,
RHOJ, RP11-694I15.7, SMAD1, RP11-471G13.5, RBBP8P1, TEKT3, RP1-40G4P.1, CTC-559E9.12, RP11-325K19.6, RP11-182N22.7, RP11-108K14.8, RPL7AP60, NMNAT1P2, CADM1, DMRTC1B, OR9A3P, DMP1, C1QTNF2, SPEF1, TUBG1P, C12orf42, KCNH3, LINC02898, PLK4, RP11-403D15.1,
KHDC1L, ZNF536, PNLIP, SIGLEC12, ZSWIM6, MAGEB18, RP11-551L14.8, OR2G3, ZNF781, CLEC1A, RPL34P1, GNRHR, KRT18P7, TMEM163, RADIL, RP1-272E8.2, CCNB3, STOML1, GPR4, ARHGEF38, STK31, EXTL1, WDR87, AC002310.17, CCNHP1,
RP4-801G22.3, CCDC102B, ZNF77, OLA1P2, GUSBP8, RP11-160C18.5, ST3GAL2, SRSF12, RP11-128A6.3, RP11-316E14.2, KRT8P39, HMGB1P8, PRSS42P, HEATR9, RP11-74D3.2, PRAMEF34P, U51561.1, LENEP, FTHL17, RP11-424C20.2, PES1P2, C20orf144, KCNK12, GML, OPALIN,
ZCWPW2, SEPTIN10P1, DYDC1, TRIM73, ENKUR, CTB-23I7.3, TRBV29-1, AF186192.5, OLFM5P, EFTUD2, FXYD7, RXRG, KLF14, AC063976.7, PRAMEF14, MTF1, BTN2A3P, AQP7P2, LGSN, RP1-272E8.1, RP11-142L4.2, RBMX2P5, HNRNPA1P6, UNC119B, GOLGA7B,
HMGB1P14, HSP90AB2P, ZNF416, PRDM8, SLC7A10, CEP128, FAM166AP7, ELFN2, RP11-87C12.2, MKRN4P, FGF13, RP13-88F20.1, RALYL, RP11-820K3.3, DIRAS2, AC008132.13, TUBB8P2, GUSBP4, COL4A5, ZNF20, C1GALT1P2, ZC3H12B, AP000705.6, DRC11L, CTBP2P7
